HERC2P2
Homo sapiens, miEAA, NPInter mature

microRNAs (13):
- hsa-miR-1306-3p
- hsa-miR-140-3p
- hsa-miR-186-3p
- hsa-miR-217-5p
- hsa-miR-224-5p
- hsa-miR-296-3p
- hsa-miR-299-3p
- hsa-miR-30b-3p
- hsa-miR-30d-3p
- hsa-miR-30e-3p
- hsa-miR-452-3p
- hsa-miR-488-3p
- hsa-miR-6835-3p
